Organism: Homo sapiens
Source: miEAA, NPInter mature

microRNAs (49):
- hsa-miR-101-3p
- hsa-miR-106a-3p
- hsa-miR-106b-3p
- hsa-miR-128-3p
- hsa-miR-1304-5p
- hsa-miR-138-2-3p
- hsa-miR-139-3p
- hsa-miR-144-3p
- hsa-miR-145-3p
- hsa-miR-16-1-3p
- hsa-miR-20b-3p
- hsa-miR-216a-3p
- hsa-miR-219a-1-3p
- hsa-miR-302a-3p
- hsa-miR-302b-3p
- hsa-miR-302d-3p
- hsa-miR-302e
- hsa-miR-30a-3p
- hsa-miR-30b-3p
- hsa-miR-30c-1-3p
- hsa-miR-30d-3p
- hsa-miR-30e-3p
- hsa-miR-3681-3p
- hsa-miR-372-3p
- hsa-miR-373-3p
- hsa-miR-379-3p
- hsa-miR-411-3p
- hsa-miR-4299
- hsa-miR-494-3p
- hsa-miR-513a-3p
- hsa-miR-519d-3p
- hsa-miR-520a-5p
- hsa-miR-520b-3p
- hsa-miR-520c-3p
- hsa-miR-520d-5p
- hsa-miR-520e-3p
- hsa-miR-526b-3p
- hsa-miR-542-3p
- hsa-miR-548k
- hsa-miR-5590-3p
- hsa-miR-579-3p
- hsa-miR-582-3p
- hsa-miR-588
- hsa-miR-607
- hsa-miR-616-3p
- hsa-miR-624-3p
- hsa-miR-655-3p
- hsa-miR-93-3p
- hsa-miR-96-3p

microRNA set: MCF2L
